Gene set: cycloheximide
Species: Homo sapiens
Database: Harmonizome dataset Phosphosite Textmining Biological Term Annotations
Description: A piperidine antibiotic that has formula C15H23NO4. (Chemical Entities of Biological Interest Ontology, CHEBI_27641)
Set type: biological term
Association: protein-biological term associations by occurrence of biological term in abstracts of publications describing phosphosite on protein
Measurement: association by text-mining

Genes (70):
AKT1 APP ATF2 ATM ATR AURKB BACH1 BAD BCL2 CCND1 CD36 CDCA8 CDK1 CDK2 CDKN1A CDKN1B CREB1 DLGAP5 DTL DUSP6 EEF2 EGFR EIF2AK3 EIF2B5 EIF2S1
EIF4EBP1 FOS FOXC1 FOXO3 GFPT1 GJA1 H1-1 H3C1 HIF1A ING1 IRS2 ITGB3 JAK2 JDP2 JUN KCND2 LEPR MAPK1 MAPK14 MAPK3 MDM2 MTOR NEDD4L NEDD9 NOS3
NPHS1 NR4A1 ODC1 PDX1 PEA15 PRKCD PRKCZ PTK2 RB1 RBCK1 RPS6 RPS6KA1 RPS6KB1 SDC1 SMN1 SRC STAT3 TGFBR2 TP53 YAP1
